ADGRF2P (Homo sapiens): relations recorded in curated interaction databases

ADGRF2P interacts with TUFM (IntAct/BioGRID) [PMID 30021884].